# Sm-like protein family complex

Organism: Caenorhabditis elegans
Source: Gene Ontology annotations
Aspect: cellular component
Evidence codes: IBA biological aspect of ancestor; IEA electronic annotation

A protein complex containing members of the Like-Sm family of proteins, which includes both the Sm proteins and the Lsm proteins, and which generally form hexameric or heptameric ring structures which bind to RNA. While some of these ring complexes may form independently of RNA, many only form in association with their target RNA. In addition to Lsm-family proteins, many of these complexes contain additional protein members. Members of this family of complexes include the snRNPs which comprise the majority of the spliceosome. Others are involved in the 5' to 3' degradation pathways of mRNAs in the cytoplasm and of unspliced transcripts in the nucleus, as well as other diverse roles.

Genes annotated directly (2):
- C24H11.5 (Gem-associated protein 7): part of, IBA
- snr-5 (putative small nuclear ribonucleoprotein F): part of, IEA

Further genes annotated to more specific terms (55):
- B0205.15 (ncRNA)
- C49H3.4 (Sm domain-containing protein)
- cus-2 (17S U2 SnRNP complex component HTATSF1)
- D1007.4 (AD domain-containing protein)
- dib-1 (Thioredoxin-like protein)
- eftu-2 (Tr-type G domain-containing protein)
- F10B5.2 (Protein AAR2 homolog)
- F10E9.5 (uncharacterized protein)
- F40F8.11 (NADAR domain-containing protein)
- gut-2 (U6 snRNA-associated Sm-like protein LSm2)
- lsm-1 (U6 snRNA-associated Sm-like protein LSm1)
- lsm-3 (U6 snRNA-associated Sm-like protein LSm3)
- lsm-4 (putative U6 snRNA-associated Sm-like protein LSm4)
- lsm-5 (U6 snRNA-associated Sm-like protein LSm5)
- lsm-6 (U6 snRNA-associated Sm-like protein LSm6)
- lsm-7 (U6 snRNA-associated Sm-like protein LSm7)
- lsm-8 (U6 snRNA-associated Sm-like protein LSm8)
- luc-7L (LUC7-related splicing factor homolog)
- luc-7L3 (Luc7-like protein 3)
- mel-46 (ATP-dependent RNA helicase;Helicase C-terminal domain-containing protein)
- mog-2 (putative U2 small nuclear ribonucleoprotein A')
- phf-5 (PHD finger-like domain-containing protein 5A)
- prp-18 (Pre-mRNA-splicing factor 18)
- prp-3 (U4/U6 small nuclear ribonucleoprotein Prp3)
- prp-31 (U4/U6 small nuclear ribonucleoprotein Prp31)
- prp-39 (Pre-mRNA-processing factor 39)
- prp-4 (Pre-mRNA processing factor 4 (PRP4)-like domain-containing protein)
- prp-40 (Pre-mRNA-processing factor 40 homolog B;WW domain-containing protein ZK1098.1)
- prp-6 (Pre-mRNA-processing factor 6)
- prp-8 (Pre-mRNA-splicing factor 8 homolog)
- prp-9 (Matrin-type domain-containing protein)
- rbmx-2 (RRM domain-containing protein)
- repo-1 (Splicing factor 3A subunit 2)
- rnp-2 (RRM domain-containing protein)
- rnp-3 (RRM domain-containing protein)
- rnp-7 (U1 small nuclear ribonucleoprotein 70 kDa)
- sap-49 (Splicing factor 3B subunit 4)
- sftb-1 (Splicing factor 3B subunit 1 domain-containing protein)
- sftb-2 (PSP proline-rich domain-containing protein)
- smi-1 (Gem-associated protein 2)
- snr-1 (Small nuclear ribonucleoprotein Sm D3)
- snr-2 (putative small nuclear ribonucleoprotein-associated protein B)
- snr-3 (Sm domain-containing protein;putative small nuclear ribonucleoprotein Sm D1)
- snr-4 (putative small nuclear ribonucleoprotein Sm D2)
- snr-6 (putative small nuclear ribonucleoprotein E)
- snr-7 (putative small nuclear ribonucleoprotein G)
- snrp-200 (U5 small nuclear ribonucleoprotein 200 kDa helicase)
- snrp-3 (U1 small nuclear ribonucleoprotein C)
- snrp-40.1 (U5 small nuclear ribonucleoprotein 40 kDa protein)
- snu-13 (Small nuclear ribonucleoprotein associated homolog 13)
- snu-23 (Putative zinc finger matrin-type protein snu-23)
- snu-66 (SNU66/SART1 family protein)
- teg-1 (GYF domain-containing protein)
- teg-4 (Splicing factor 3B subunit 3)
- Y119D3B.12 (LUC7 related splicing factor homolog;Luc7-like protein 3)

Identifier: GO:0120114
Parent terms: is a protein-containing complex
Child terms with annotated genes: small nuclear ribonucleoprotein complex (51); SMN complex (4); pICln-Sm protein complex (5); SMN-Sm protein complex (9); Lsm2-8 complex (3); Lsm1-7-Pat1 complex (5)
